# snowflake vitreoretinal degeneration

Organism: Mus musculus
Source: Alliance of Genome Resources disease annotations
Evidence codes: IEA electronic annotation

An eye degenerative disease characterized by fibrillar degeneration of the vitreous humor, early-onset cataract, minute crystalline deposits in the neurosensory retina, and retinal detachment that has material basis in heterozygous mutation in KCNJ13 on chromosome 2q37.1.

Associated genes (1):
- Kcnj13 (potassium inwardly-rectifying channel, subfamily J, member 13): implicated via orthology, IEA based on KCNJ13 (Hsa)

Identifier: DOID:0111570
Synonyms: snowflake degeneration in hereditary vitreoretinal degeneration; SVD; vitreoretinal degeneration, Snowflake type
Parent terms: is a autosomal dominant disease; is a retinal degeneration; is a eye degenerative disease
